# HCC2450

Organism: Homo sapiens
Source: Harmonizome dataset DepMap CRISPR Gene Dependency
Set type: cell line
Association: gene-cell line associations by sensitivity of cell line to gene knockdown
Measurement: relative cell proliferation

Lung Squamous Cell Carcinoma cell line (Cancer Dependency Map)

Genes (315):
FAM50B, ADGRB3, SENP2, POF1B, COPS7A, HOPX, PCDH11X, MYO1B, NNMT, FXYD2, ST3GAL5, BASP1, LNX1, TACR2, SPATA18, UGT2A1, POTED, KIFC1, GABRA5, ROCK2, ZCCHC13, KRCC1, ZNF280A, VEGFD, PSMC3IP,
SLC25A52, RASA3, FBXO41, THNSL2, NPBWR1, ITGA5, KRT6C, RC3H2, LRRC47, SACK1B, SLC2A6, ADAM8, DDX4, TFCP2L1, SLC5A10, SLC9D1, PHACTR4, PABPC5, SLC9C1, DLX1, OR14I1, OR2Z1, CCNE1, NTAN1, CRACD,
FAM193A, CLIC6, KRT39, POLE4, IP6K3, LGSN, ZNF541, JKAMP, INSL3, SFT2D2, ENPP5, SUGP2, YIPF5, NT5DC2, NPHP4, TXNRD2, AQP5, ZNF32, ACOXL, ITGA1, AIF1L, GTF2I, CLPX, HMGCLL1, SPECC1L,
OR1I1, UGT2B28, CWH43, TMC8, NMU, ST8SIA1, SDK1, RIMS1, MYO1C, TICAM2, ZNF318, UGT2B11, ZNF682, KHDC1L, SNX14, YIPF3, HLA-DMB, MAGI1, PSMD9, GDF2, ALG5, RPA4, LRP2, MYO3B, KRTAP4-6,
CC2D2B, DHH, HOXC6, SEPTIN5, CD8A, SNPH, RORC, ZNF737, OR1J1, ARHGEF12, NWD1, SFTPB, POTEM, ZNF493, COL8A2, IL36A, OCIAD2, KCNJ3, ALOX15B, USP44, DENND2D, FBXW7, PTGER1, TBCEL, RIOX2,
CCDC51, OR2K2, METTL8, UCN3, SANBR, DCP2, GSTA2, ITM2A, KRTAP21-2, DYRK2, NNAT, OR2T4, ZNF763, VCPIP1, NCKAP5, ZNF696, GABRG1, CPXCR1, OR7C2, LDAF1, ECRG4, NRDC, TACR1, FAM171A2, ATXN7L3B,
CD160, FHL5, RAD54L2, HCRTR2, ECSIT, EID1, PRKAR1A, UTS2, SLC26A11, SERPIND1, OR10H1, MYO10, CNIH4, NUSAP1, MFRP, AOC1, FCRL1, KHDC3L, ASB16, IFT27, HK1, ADGRG2, OR7C1, SLC25A46, BEX4,
CAMSAP1, USP1, PRKAG1, POTEF, CNNM4, SCTR, PTAR1, SYPL2, DNAJC13, ELAPOR1, GFOD2, APOM, CBFA2T2, DRC11, LAMTOR1, RTL10, EPC1, ZNF563, TFF2, MAGED1, SNX29, NPM3, TMEM171, DOK1, POLE3,
PTGDS, PROB1, CD300LG, BNIP3, NBL1, DPPA5, CDKN1A, TEX13B, NHERF2, RLIM, SHISA7, OR10A3, YPEL1, MATN1, CDH9, TMED6, TRAPPC13, SEZ6L, OR5F1, CD53, PYHIN1, PTPN1, RILPL2, PIK3C2G, RC3H1,
PEBP1, DNAH1, ANKAR, ZNF730, PKHD1, TFG, PPP1R1A, CLCA4, TFF3, MZT2B, VPS13C, GJB7, SLFN11, TSC22D1, ZSWIM4, POMC, TOMM6, ADAMTS13, CCDC24, PUM2, OR8U1, ZNF33A, KLHL12, SOCS3, GYG1,
CPS1, RHOT1, HDX, ST18, PDX1, AKNA, DRP2, EPGN, OR4K15, TEX261, PDE1B, BDH1, APEX2, CUL9, GPR17, MON2, MAL, RERGL, POTEH, DHX30, CEP162, PRSS58, MYO18B, TLR4, C1orf105,
KLHDC4, IAPP, ARAP2, MRPS33, NR1D1, OR8A1, NECAB3, NT5DC1, CCDC116, PAEP, RHEBL1, CHTF18, PLCE1, WDR90, KRT13, EIF4E3, RNF123, SLC25A39, P3H1, MRTFA, COG7, RASSF4, GABRA4, BRCA1, FKBP15,
KCNU1, NDUFA3, APOB, PHLDB2, ANKRD11, IQCF5, KLF8, OR4C15, FAM3D, KDM3A, OR8J1, MPLKIP, OR4K5, ASH2L, WDFY4

Link: https://depmap.org/portal/cell_line/ACH-000975
